# Cardiomyocyte mitochondrial proliferation

Organism: Homo sapiens
Source: Human Phenotype Ontology gene annotations

An abnormal increase in the number of mitochondria per cardiac myocyte.

Genes with this phenotype in their diseases (3):
- RYR1 (ryanodine receptor 1): Malignant hyperthermia of anesthesia (ORPHA:423, frequent)
- CACNA1S (calcium voltage-gated channel subunit alpha1 S): Malignant hyperthermia of anesthesia (ORPHA:423, frequent)
- COA5 (cytochrome c oxidase assembly factor 5): cardioencephalomyopathy, fatal infantile, due to cytochrome c oxidase deficiency 3 (OMIM:616500, 2/2)

Identifier: HP:0031320
Parent terms: is a Abnormal cardiomyocyte morphology
